Organism: Homo sapiens
Source: Harmonizome dataset GO Biological Process Annotations 2025
Set type: biological process
Association: gene-biological process associations from curated gene annotations
Measurement: association by literature curation

Genes (74):
- WNT7B (Wnt family member 7B)
- HAND1 (heart and neural crest derivatives expressed 1)
- IFT122 (intraflagellar transport 122)
- STRA6 (signaling receptor and transporter of retinol STRA6)
- FLT3LG (fms related receptor tyrosine kinase 3 ligand)
- ALDH1A3 (aldehyde dehydrogenase 1 family member A3)
- BMPR1A (bone morphogenetic protein receptor type 1A)
- APELA (apelin receptor early endogenous ligand)
- IGF2 (insulin like growth factor 2)
- TEAD2 (TEA domain transcription factor 2)
- TEAD4 (TEA domain transcription factor 4)
- GLI3 (GLI family zinc finger 3)
- TEAD1 (TEA domain transcription factor 1)
- COBL (cordon-bleu WH2 repeat protein)
- STIL (STIL centriolar assembly protein)
- MFSD2A (MFSD2 lysolipid transporter A, lysophospholipid)
- NEUROD1 (neuronal differentiation 1)
- GATA3 (GATA binding protein 3)
- RNF112 (ring finger protein 112)
- TBX4 (T-box transcription factor 4)
- TGFB1 (transforming growth factor beta 1)
- PBX3 (PBX homeobox 3)
- PDGFA (platelet derived growth factor subunit A)
- SOX17 (SRY-box transcription factor 17)
- PCSK5 (proprotein convertase subtilisin/kexin type 5)
- SALL1 (spalt like transcription factor 1)
- PPIL1 (peptidylprolyl isomerase like 1)
- FOXE1 (forkhead box E1)
- RBP4 (retinol binding protein 4)
- CDC40 (cell division cycle 40)
- PKDCC (protein kinase domain containing, cytoplasmic)
- HOXB7 (homeobox B7)
- FGFR2 (fibroblast growth factor receptor 2)
- ERCC3 (ERCC excision repair 3, TFIIH core complex helicase subunit)
- TPO (thyroid peroxidase)
- TNF (tumor necrosis factor)
- PBX4 (PBX homeobox 4)
- NDRG4 (NDRG family member 4)
- KDR (kinase insert domain receptor)
- RBPJ (recombination signal binding protein for immunoglobulin kappa J region)
- PKD1 (polycystin 1, transient receptor potential channel interacting)
- IL3 (interleukin 3)
- RPL15 (ribosomal protein L15)
- TGFBR2 (transforming growth factor beta receptor 2)
- RARB (retinoic acid receptor beta)
- KMT2A (lysine methyltransferase 2A)
- KIT (KIT proto-oncogene, receptor tyrosine kinase)
- NKX2-5 (NK2 homeobox 5)
- SOX18 (SRY-box transcription factor 18)
- TBX2 (T-box transcription factor 2)
- GLI2 (GLI family zinc finger 2)
- PBX2 (PBX homeobox 2)
- TGFB2 (transforming growth factor beta 2)
- UTP25 (UTP25 small subunit processome component)
- TFEB (transcription factor EB)
- TAL1 (TAL bHLH transcription factor 1, erythroid differentiation factor)
- SH2B3 (SH2B adaptor protein 3)
- RARRES2 (retinoic acid receptor responder 2)
- ATF4 (activating transcription factor 4)
- NKX2-6 (NK2 homeobox 6)
- ESRRB (estrogen related receptor beta)
- TEAD3 (TEA domain transcription factor 3)
- TBC1D23 (TBC1 domain family member 23)
- HEY1 (hes related family bHLH transcription factor with YRPW motif 1)
- GDNF (glial cell derived neurotrophic factor)
- NES (nestin)
- PBX1 (PBX homeobox 1)
- HOXD4 (homeobox D4)
- ZFPM1 (zinc finger protein, FOG family member 1)
- PDGFB (platelet derived growth factor subunit B)
- PRKD2 (protein kinase D2)
- HEY2 (hes related family bHLH transcription factor with YRPW motif 2)
- CXCL8 (C-X-C motif chemokine ligand 8)
- KITLG (KIT ligand)

Gene set: embryonic organ development
Development, taking place during the embryonic phase, of a tissue or tissues that work together to perform a specific function or functions. Development pertains to the process whose specific outcome is the progression of a structure over time, from its formation to the mature structure. Organs are commonly observed as visibly distinct structures, but may also exist as loosely associated clusters of cells that work together to perform a specific function or functions. (Gene Ontology, GO_0048568)
Link: http://amigo.geneontology.org/amigo/term/GO:0048568
